Organism: Rattus norvegicus
Source: Gene Ontology annotations
Aspect: molecular function
Evidence codes: IBA biological aspect of ancestor; IEA electronic annotation; ISO sequence orthology

Genes annotated directly (2):
- Blm (BLM RecQ like helicase): enables, IBA; IEA; ISO
- Wrn (WRN RecQ like helicase): enables, IBA; ISO

Genes annotated directly: enables, IBA (4):
- Smarcal1 (SNF2 related chromatin remodeling annealing helicase 1)
- Recql (RecQ like helicase)
- Fancm (FA complementation group M)
- Recql5 (RecQ like helicase 5)

GO term: four-way junction helicase activity
Unwinding a DNA helix of DNA containing four-way junctions, including Holliday junctions, driven by ATP hydrolysis.
Identifier: GO:0009378
Synonyms: ATP-dependent four-way junction DNA helicase activity; ATP-dependent four-way junction helicase activity
Parent terms: is a DNA helicase activity
